GO term: glycoprotein biosynthetic process
Organism: Homo sapiens
Source: Gene Ontology annotations
Aspect: biological process
Evidence codes: IBA biological aspect of ancestor; IDA direct assay; IEA electronic annotation; IGI genetic interaction; IMP mutant phenotype; ISS sequence or structural similarity; NAS non-traceable author statement; TAS traceable author statement
The chemical reactions and pathways resulting in the formation of glycoproteins, a protein that contains covalently bound glycose (i.e. monosaccharide) residues; the glycose occurs most commonly as oligosaccharide or fairly small polysaccharide but occasionally as monosaccharide.
Identifier: GO:0009101
Synonyms: glycoprotein anabolism; glycoprotein biosynthesis; glycoprotein formation; glycoprotein synthesis
Parent terms: is a macromolecule biosynthetic process; is a glycoprotein metabolic process; is a carbohydrate derivative biosynthetic process
Child terms with annotated genes: protein N-linked glycosylation (90); N-glycan processing (24); protein O-linked glycosylation (141); proteoglycan biosynthetic process (74); protein post-translational transfer of dolichol-linked oligosaccharide (1); protein co-translational transfer of dolichol-linked oligosaccharide (2)

Genes annotated directly (45):
- ALG2 (ALG2 alpha-1,3/1,6-mannosyltransferase): involved in, IGI with UniProtKB:P43636 PMID:12684507; IEA
- TNIP1 (TNFAIP3 interacting protein 1): involved in, IDA PMID:9923610
- FUT2 (fucosyltransferase 2 (H blood group)): involved in, TAS PMID:11698403; ISS
- NUS1 (NUS1 dehydrodolichyl diphosphate synthase subunit): involved in, IBA; IEA
- B3GALNT2 (beta-1,3-N-acetylgalactosaminyltransferase 2): involved in, IMP PMID:23453667; IEA
- GOLGA2 (golgin A2): involved in, IMP PMID:16489344
- FUT5 (fucosyltransferase 5): involved in, TAS PMID:11698403; IEA
- AQP11 (aquaporin 11): acts upstream of or within positive effect, ISS
- ST8SIA3 (ST8 alpha-N-acetyl-neuraminide alpha-2,8-sialyltransferase 3): involved in, IDA PMID:10766765; IEA
- B3GNT5 (UDP-GlcNAc:betaGal beta-1,3-N-acetylglucosaminyltransferase 5): involved in, TAS PMID:11384981; IEA
- FUT4 (fucosyltransferase 4): involved in, TAS PMID:11698403; IEA
- COG3 (component of oligomeric golgi complex 3): involved in, IMP PMID:16420527
- LARGE1 (LARGE xylosyl- and glucuronyltransferase 1): involved in, IMP PMID:32975514; TAS PMID:9892679
- GCNT2 (glucosaminyl (N-acetyl) transferase 2 (I blood group)): involved in, IMP PMID:12424189
- ST6GALNAC2 (ST6 N-acetylgalactosaminide alpha-2,6-sialyltransferase 2): involved in, IDA PMID:29251719; IEA
- ST3GAL1 (ST3 beta-galactoside alpha-2,3-sialyltransferase 1): involved in, IEA; IBA
- ST3GAL5 (ST3 beta-galactoside alpha-2,3-sialyltransferase 5): involved in, IEA; IBA
- ST6GALNAC1 (ST6 N-acetylgalactosaminide alpha-2,6-sialyltransferase 1): involved in, NAS PMID:10536037; IDA PMID:16319059; IEA; IBA
- TMEM59 (transmembrane protein 59): acts upstream of or within negative effect, IDA (has input APP; has input BACE1) PMID:20427278
- GOLPH3 (golgi phosphoprotein 3): involved in, IMP PMID:23027862
- ST3GAL4 (ST3 beta-galactoside alpha-2,3-sialyltransferase 4): involved in, IDA (has input glycoprotein) PMID:8288606; IEA; IBA
- NPC1 (NPC intracellular cholesterol transporter 1): involved in, IDA PMID:10821832
- ST8SIA4 (ST8 alpha-N-acetyl-neuraminide alpha-2,8-sialyltransferase 4): involved in, IDA PMID:10766765; IEA
- ST8SIA2 (ST8 alpha-N-acetyl-neuraminide alpha-2,8-sialyltransferase 2): involved in, IDA PMID:10766765; IEA
- B3GALT2 (beta-1,3-galactosyltransferase 2): involved in, TAS PMID:9417100; IEA
- SERP1 (stress associated endoplasmic reticulum protein 1): involved in, TAS PMID:10601334
- MGAT4A (alpha-1,3-mannosyl-glycoprotein 4-beta-N-acetylglucosaminyltransferase A): involved in, IDA (occurs in Golgi apparatus) PMID:17006639
- B3GNT6 (UDP-GlcNAc:betaGal beta-1,3-N-acetylglucosaminyltransferase 6): involved in, NAS PMID:11821425; IEA
- ARFGEF1 (ARF guanine nucleotide exchange factor 1): acts upstream of positive effect, IMP PMID:17227842
- FUT6 (fucosyltransferase 6): involved in, TAS PMID:11698403; IEA
- POFUT3 (protein O-fucosyltransferase 3): involved in, TAS PMID:11698403; IEA
- ST3GAL3 (ST3 beta-galactoside alpha-2,3-sialyltransferase 3): involved in, IEA; IBA
- GCNT1 (glucosaminyl (N-acetyl) transferase 1): involved in, IMP PMID:23027862
- B3GALT5 (beta-1,3-galactosyltransferase 5): involved in, TAS PMID:10212226; IEA
- COG7 (component of oligomeric golgi complex 7): involved in, IMP PMID:15107842; IMP PMID:16420527
- FUT7 (fucosyltransferase 7): involved in, IDA PMID:11404359; TAS PMID:11698403; IEA
- FUT9 (fucosyltransferase 9): involved in, TAS PMID:11698403; IEA
- ST3GAL6 (ST3 beta-galactoside alpha-2,3-sialyltransferase 6): involved in, IDA PMID:10206952; IEA; IBA
- PMM2 (phosphomannomutase 2): involved in, TAS PMID:9140401
- ST3GAL2 (ST3 beta-galactoside alpha-2,3-sialyltransferase 2): involved in, IDA (has input glycoprotein) PMID:9266697; IDA (part of glycoprotein biosynthetic process) PMID:9266697; IEA; IBA
- MGAT4B (alpha-1,3-mannosyl-glycoprotein 4-beta-N-acetylglucosaminyltransferase B): involved in, IDA (occurs in Golgi apparatus) PMID:17006639
- A4GNT (alpha-1,4-N-acetylglucosaminyltransferase): acts upstream of or within, IDA PMID:10430883
- FUT1 (fucosyltransferase 1 (H blood group)): involved in, TAS PMID:11698403; ISS; IEA
- GAL3ST4 (galactose-3-O-sulfotransferase 4): acts upstream of or within, IDA PMID:11333265
- B4GALT5 (beta-1,4-galactosyltransferase 5): involved in, ISS; IBA; IEA

Genes annotated directly: involved in, IEA (44):
B3GALNT1, B3GALT1, B3GALT4, B3GALT6, B3GALT9, B3GNT2, B3GNT3, B3GNT4, B3GNT7, B3GNT8, B3GNT9, B4GAT1, CHST1, CHST2, CHST4, CHST5, CHST6, CHST7, CRPPA, DPM3, EXT1, EXT2, EXTL1, EXTL3, FUT3,
FUT8, MGAT1, OSTC, POFUT4, POMGNT1, RPN1, ST6GAL1, ST6GAL2, ST6GALNAC3, ST6GALNAC4, ST6GALNAC5, ST6GALNAC6, ST8SIA1, ST8SIA5, ST8SIA6, STT3A, STT3B, UGGT1, UGGT2

Genes annotated directly: involved in, IBA (7):
- ALG1 (ALG1 chitobiosyldiphosphodolichol beta-mannosyltransferase)
- ALG1L2 (ALG1 chitobiosyldiphosphodolichol beta-mannosyltransferase like 2)
- ALG3 (ALG3 alpha-1,3- mannosyltransferase)
- C20orf173 (chromosome 20 open reading frame 173)
- FKTN (fukutin)
- GAL3ST2 (galactose-3-O-sulfotransferase 2)
- GMPPB (GDP-mannose pyrophosphorylase B)

Genes annotated directly: involved in, ISS (4):
ATP7A DAD1 DDOST SLC35G3

Shown not to apply (1):
- GALNTL5 (polypeptide N-acetylgalactosaminyltransferase like 5): involved in, IDA PMID:24398516

Further genes annotated to more specific terms (166):
ALG10, ALG10B, ALG11, ALG12, ALG13, ALG14, ALG5, ALG6, ALG8, ALG9, ANGPT1, B3GAT1, B3GAT2, B3GAT3, B3GLCT, B4GALNT2, B4GALT1, B4GALT4, B4GALT7, BMPR1B, BMPR2, C1GALT1C1, C1GALT1C1L, CANT1, CHPF,
CHPF2, CHST10, CHST11, CHST12, CHST13, CHST14, CHST15, CHST3, CHST8, CHST9, CHSY1, CHSY3, COLGALT1, CSGALNACT1, CSGALNACT2, DERL3, DHDDS, DOLPP1, DPAGT1, DPM1, DPM2, DSE, DSEL, ENGASE, ENTPD5,
ENTPD6, EOGT, EXTL2, FAM20B, FKRP, FOXL1, GAL3ST1, GAL3ST3, GALNT1, GALNT10, GALNT11, GALNT12, GALNT13, GALNT14, GALNT15, GALNT16, GALNT17, GALNT18, GALNT2, GALNT3, GALNT4, GALNT5, GALNT6, GALNT7, GALNT8,
GALNT9, GALNTL6, GANAB, GANC, GCNT3, GCNT4, GLCE, GNPTAB, GNPTG, GORAB, GXYLT1, GXYLT2, HS2ST1, HS3ST1, HS3ST2, HS3ST3A1, HS3ST3B1, HS3ST4, HS3ST5, HS3ST6, HS6ST1, HS6ST2, HS6ST3, IGF1, KRTCAP2,
LARGE2, MAGT1, MAN1A1, MAN1A2, MAN1B1, MAN1C1, MAN2A1, MAN2A2, MGAT2, MGAT3, MGAT4C, MGAT4D, MGAT5, MGAT5B, MOGS, MPDU1, NDST1, NDST2, NDST3, NDST4, NUDT14, OGA, OGT, OST4, PGM3,
PLOD3, PMM1, POFUT1, POFUT2, POGLUT1, POGLUT2, POGLUT3, POMGNT2, POMK, POMT1, POMT2, PRKCSH, PXYLP1, RFT1, RPN2, RXYLT1, SLC10A7, SLC35A1, SLC35A4, SLC35B2, SLC35D2, SLC39A8, SRD5A3, TET1, TET2,
TET3, TMEM258, TMEM260, TMTC1, TMTC2, TMTC3, TMTC4, TRAK1, TRAK2, TUSC3, UBE2J1, UGDH, UST, XXYLT1, XYLT1, XYLT2
